Organism: Homo sapiens
Source: Rat Genome Database disease ontology annotations
Evidence codes: EXP inferred from experiment

Genes annotated directly (2):
- JAK3 (Janus kinase 3): EXP from CTD PMID:24837469
- PTPN1 (protein tyrosine phosphatase non-receptor type 1): EXP from CTD PMID:24531327

Disease: Mediastinal Neoplasms
Tumors or cancer of the MEDIASTINUM.
Identifier: DOID:9008299
Synonyms: Mediastinal Neoplasm; Mediastinum Neoplasm; Mediastinum Neoplasms
Parent terms: is a Mediastinal Diseases; is a Thoracic Neoplasms
